MEF2A (myocyte enhancer factor 2A) (part 2 of 2)
Homo sapiens, GTRD 20.06

Method: at least one ChIP-seq meta-cluster of the factor in the promoter, -1000 to +100 bp from the transcription start site

Bound genes, continued:
HNRNPC, HNRNPH1, HNRNPUL1, HOMER1, HOOK2, HOPX, HOXB5, HOXC5, HPS4, HRAT17, HRH1, HROB, HSD11B1, HSD11B1-AS1, HSD17B1, HSD17B1-AS1, HSD17B12, HSD17B14, HSD17B4, HSF2BP, HSP90AB1, HSP90AB3P, HSP90B1, HSPA6, HSPB1,
HSPB6, HSPG2, HSPH1, HTD2, HUS1, HYLS1, IAH1, ICAM1, ICAM2, ID2, ID2-AS1, ID3, IDE, IDH3A, IER2, IER5, IER5L, IFFO1, IFIT1, IFIT2, IFIT3, IFNWP19, IFT38, IFT46, IFT56,
IFT81, IGBP1, IGF1R, IGFLR1, IGHA1, IGHMBP2, IGHV3-63, IGKV4-1, IGLV4-60, IGLV4-69, IGLV6-57, IGLVI-70, IKBKB-DT, IKZF2, IKZF3, IL12A, IL12RB1, IL15, IL15RA, IL16, IL17RD, IL18R1, IL19, IL1R1, IL21R,
IL23R, IL2RA, IL31RA, IL3RA, IL4I1, IL6R-AS1, IL6ST, IL9R, ILDR1, ILK, IMMP2L, ING2, ING2-DT, ING4, INHBE, INO80B, INO80B-WBP1, INPP5K, INPPL1, INTS1, INTS10, INTS12, INTS14, INTS15, INTU,
IPCEF1, IPO11, IPO7, IPO9, IPO9-AS1, IPPK, IQCF2, IQCH, IQGAP2, IQGAP2-AS1, IRAG2, IRAK1, IRF2, IRF2-DT, IRF2BP2, IRF2BPL, IRF5, IRF8, ISG15, ISG20, ISY1, ISY1-RAB43, ITFG2-AS1, ITGA1, ITGA4,
ITGA7, ITGAE, ITGAL, ITGB1, ITGB1-DT, ITGB1BP1, ITGB5, ITGB7, ITGBL1, ITPR1, ITPR1-DT, ITPRID2, ITPRIP, IZUMO4, JADE1, JAK1, JAK3, JAM2, JAML, JCHAIN, JMJD1C, JMY, JOSD2, JPX, JRK,
JUN, JUNB, KANSL1, KANSL1-AS1, KANSL3, KAT2A, KAT5, KAT6A, KAT7, KAT8, KATNB1, KBTBD2, KBTBD4, KBTBD6, KBTBD6-DT, KCNIP2, KCNIP2-AS1, KCNJ11, KCNK2, KCNN1, KCNN3, KCTD1, KCTD18, KCTD20, KCTD21-AS1,
KCTD5, KCTD6, KDELR2, KDM1A, KDM2A, KDM2B, KDM3B, KDM7A, KDM7A-DT, KHK, KIAA0319, KIAA0753, KIAA0930, KIAA1143, KIAA1328P1, KIAA1755, KIF13A, KIF15, KIF21A, KIF22, KIF26B, KIF3B, KIF9, KIFBP, KIR3DX1,
KLF11, KLF2, KLF2-DT, KLF6, KLF7, KLHDC2, KLHDC8B, KLHL18, KLHL20, KLHL25P1, KLHL27, KLHL30, KLHL6, KLLN, KLRD1, KLRK1-AS1, KMO, KMT2B, KMT2C, KPNB1, KPNB1-DT, KRABD3, KRAS, KRI1, KRR1,
KRTAP21-3, KRTAP5-AS1, KY, LACTB2-AS1, LAMA3, LAMB1, LAMP1, LAMTOR2, LAMTOR3, LAMTOR5, LAMTOR5-AS1, LANCL1, LARGE1, LARP4B, LAS1L, LATS1, LBH, LBHD1, LCMT1, LCMT1-AS1, LCN15, LCOR, LCT-AS1, LDAH, LDHA,
LDLRAD4, LDLRAP1, LEMD2, LEPROTL1, LIG1, LILRB1, LILRB4, LIMA1, LIMD1, LIMS1, LINC-PINT, LINC00158, LINC00161, LINC00240, LINC00327, LINC00463, LINC00467, LINC00494, LINC00680, LINC00964, LINC00970, LINC00972, LINC00973, LINC01010, LINC01053,
LINC01095, LINC01111, LINC01132, LINC01191, LINC01227, LINC01258, LINC01259, LINC01270, LINC01322, LINC01347, LINC01348, LINC01366, LINC01435, LINC01460, LINC01480, LINC01483, LINC01485, LINC01506, LINC01531, LINC01547, LINC01569, LINC01585, LINC01592, LINC01619, LINC01629,
LINC01634, LINC01635, LINC01686, LINC01779, LINC01781, LINC01852, LINC01890, LINC01920, LINC01962, LINC01970, LINC02015, LINC02028, LINC02068, LINC02090, LINC02098, LINC02104, LINC02112, LINC02172, LINC02265, LINC02274, LINC02363, LINC02391, LINC02392, LINC02412, LINC02511,
LINC02550, LINC02608, LINC02614, LINC02615, LINC02642, LINC02709, LINC02846, LINC02851, LINC02863, LINC02901, LINC02909, LINC02980, LINC02984, LINC03034, LINC03143, LINS1, LIPH, LIPT1, LITAF, LITATS1, LIX1L-AS1, LMAN2, LMAN2L, LMBRD1, LMNA,
LMNB1, LMNB1-DT, LMO2, LMO7, LMO7-AS1, LNC-LBCS, LNCATV, LNPEP, LOC100128548, LOC100130357, LOC100421347, LOC100421465, LOC100421468, LOC100422287, LOC100422418, LOC100505774, LOC100507250, LOC101926907, LOC101927344, LOC101927413, LOC101927661, LOC101928008, LOC101928894, LOC101929268, LOC101929270,
LOC102723690, LOC102723701, LOC102723834, LOC105274304, LOC105369167, LOC105369728, LOC105370532, LOC105370777, LOC105371734, LOC105372725, LOC105373496, LOC105373888, LOC105374971, LOC105375635, LOC105375743, LOC105375878, LOC105375903, LOC105375924, LOC105376314, LOC105376892, LOC105377043, LOC107984948, LOC112268198, LOC112268270, LOC122526780,
LOC124900246, LOC124900275, LOC124900375, LOC124900406, LOC124900414, LOC124900533, LOC124901582, LOC124902477, LOC124902923, LOC124903629, LOC124904154, LOC124904522, LOC124904546, LOC124904695, LOC124904890, LOC124904983, LOC124905134, LOC124906209, LOC127814295, LOC283299, LONP1, LOXL2-AS1, LPAR5, LPIN1, LPP,
LRBA, LRCH1, LRCH3, LRCH4, LRIF1, LRIG1, LRP4, LRP5L, LRRC14, LRRC14B, LRRC28, LRRC34, LRRC37A3, LRRC40, LRRC43, LRRC49, LRRC57, LRRC59, LRRC77P, LRRFIP2, LRRK2, LRSAM1, LRWD1, LSM11, LSM14B,
LSM5, LSP1, LTBP1, LTBP2, LTN1, LUCAT1, LY6K, LY86, LY86-AS1, LY9, LYN, LYPD1, LYPLA2, LYSMD1, LZIC, LZTFL1, LZTS2, MACF1, MAD2L2, MADCAM1, MADD, MADD-AS1, MAF1, MAGOHB, MAK,
MALAT1, MAN1A1, MAN2A1, MANBAL, MANCR, MANSC1, MAP1LC3B, MAP1LC3B2, MAP2, MAP2K3, MAP3K12, MAP3K21, MAP3K5, MAP3K7, MAP3K7CL, MAP4K3, MAP4K3-DT, MAP4K5, MAPK6, MAPK6-DT, MAPK8IP3, MAPKAP1, MARCHF6, MARCHF6-DT, MARCHF8,
MARF1, MARS1, MASCRNA, MAST4, MAZ, MBNL1, MBP, MBTD1, MBTPS2, MCAT, MCCC1, MCEE, MCIDAS, MCM2, MCM7, MCM8-AS1, MCMBP, MCPH1, MCTP1, MCU, MCUB, MCUR1, MDC1, MDM2, ME1,
MEAF6, MECP2, MED13L, MED16, MED20, MED22, MED23, MED27, MED4, MED6, MEF2A, MEF2C, MEF2C-AS1, MEMO1, METAP1, METTL15, METTL16, METTL21A, METTL25, METTL3, METTL4, METTL8, METTL9, MFF, MFF-DT,
MFSD6, MGAT1, MGAT4B, MGAT5, MGLL, MIA2, MIATNB, MIB1, MICOS10, MICOS10-DT, MIDEAS, MIDN, MIEF1, MIEN1, MIF4GD, MIF4GD-DT, MIMS1, MINCR, MIPEP, MIR100HG, MIR1245B, MIR128-1, MIR1284, MIR1302-3, MIR153-1,
MIR1538, MIR155HG, MIR181A2HG, MIR186, MIR1915, MIR1915HG, MIR196A1, MIR23A, MIR27A, MIR30E, MIR3142HG, MIR3190, MIR3660, MIR3684, MIR3945, MIR3973, MIR4258, MIR4425, MIR4434, MIR4435-2HG, MIR4437, MIR4439, MIR4453HG, MIR4458HG, MIR4471,
MIR4493, MIR4512, MIR4519, MIR4525, MIR4638, MIR4645, MIR4674, MIR4703, MIR4766, MIR5087, MIR5188, MIR5194, MIR548AQ, MIR548C, MIR548K, MIR5684, MIR5787, MIR584, MIR6083, MIR6089, MIR620, MIR659, MIR6813, MIR6853, MIR6860,
MIR6871, MIR7-3, MIR7-3HG, MIR762HG, MIR7845, MIR7848, MIR8074, MIS18A, MKI67, MKKS, MKLN1, MKLN1-AS, MKNK2, MKRN1, MKRN2, MKRN2OS, MLEC, MLLT1, MMUT, MNAT1, MND1, MNDA, MNT, MOB3A, MOB4,
MOG, MORC3, MPHOSPH10, MPLKIP, MPP4, MPRIP, MRAS, MROH1, MROH8, MRPL1, MRPL12, MRPL17, MRPL21, MRPL3, MRPL38, MRPL40, MRPL44, MRPL49, MRPL50, MRPL52, MRPL53, MRPL54, MRPL58, MRPL9, MRPS10,
MRPS15, MRPS18C, MRPS22, MRPS23, MRPS30, MRPS30-DT, MRPS31P5, MRPS5, MRTFA, MRTFA-AS1, MS4A1, MS4A14, MS4A7, MSANTD2, MSANTD2-AS1, MSC, MSC-AS1, MSGN1, MSL2, MSL3, MST1, MT1E, MTCL2, MTCO3P47, MTDH,
MTERF1, MTERF4, MTF2, MTG1, MTHFD1L, MTIF2, MTLN, MTMR9, MTOR, MTSS1, MTUS1, MUC13, MVD, MX1, MYBPH, MYBPHL, MYEOV, MYH9, MYLIP, MYLK3, MYO15A, MYO18A, MYO18B, MYO1C, MYO1G,
MYO3B-AS1, MYO9B, MYOF, MYOZ2, MZB1, N4BP2, N4BP2L2, NAA15, NAA20, NAA50P2, NAB1, NAB2, NACA, NACAP8, NACC1, NADK, NAE1, NAGPA, NALT1, NAMPT, NANOS3, NANS, NAP1L1, NAPA, NAT10,
NATD1, NAV1, NAV3, NAXD-AS1, NBEAL2, NBEAP2, NCAPG, NCBP1, NCBP2, NCBP2AS2, NCBP3, NCF2, NCOA3, NCOA7, NCOR2, NCSTN, NDC80, NDFIP2, NDFIP2-AS1, NDRG4, NDUFA10, NDUFA7, NDUFAF1, NDUFAF5, NDUFAF6,
NDUFB7, NDUFC1, NDUFS3, NDUFS7, NDUFV1, NDUFV1-DT, NDUFV2, NEAT1, NECAP2, NEDD9, NEK6, NEK7, NELFB, NELFCD, NELFE, NEMF, NEMP1, NES, NEURL2, NEURL4, NEXN-AS1, NFAT5, NFATC1, NFATC2, NFATC4,
NFE2L2, NFKB1, NFKB2, NFKBIA, NFKBID, NFKBIZ, NFX1, NFYB, NFYC, NIBAN3, NIF3L1, NIFK-AS1, NIN, NINJ2-AS1, NIPSNAP2, NISCH, NKAP, NKAPD1, NKAPP1, NKIRAS1, NKTR, NKX2-3, NLE1, NLRC5, NLRP4,
NME6, NMNAT1, NMUR1, NOC2L, NOC3L, NOC4L, NOL11, NOL12, NOL8, NOL9, NOP16, NOP53, NOP58, NORAD, NOSIP, NOTCH1, NOTCH4, NOTUM, NOXA1, NPAS2, NPL, NPLOC4, NPM3, NPW, NR1D2,
NR1H2, NR2C1, NR2F2-AS1, NR3C1, NR4A1, NR4A2, NR4A3, NREP, NRG4, NRP1, NRP2, NRROS, NRXN3, NSA2, NSFL1C, NSG2, NSMCE2, NSMCE3, NSUN4, NSUN5, NSUN6, NTHL1, NTNG1, NTRK1, NUAK1,
NUB1, NUBPL, NUDCD3, NUDT13, NUDT5, NUF2, NUGGC, NUP107, NUP153, NUP205, NUP214, NUP37, NUP54, NUP88, NXF1, NXN, NXPH3, NYAP1, OAZ3, OBSCN-AS1, ODC1, ODR4, OFD1, OGA, OGFOD3,
OGFR, OGT, OIP5-AS1, OLAH, OLFM2, OLMALINC, OPA1, OPN3, OR2W2P, ORC1, ORMDL3, OSBPL11, OSR2, OTUD3, OTUD5, OTX2P2, OVOL1-AS1, OXTR, P2RX1, P2RY12, P2RY8, PABPC4, PACC1, PAFAH2, PAG1,
PAIP1, PAK1, PAK4, PALB2, PALLD, PALS2, PAM, PANK3, PARD6B, PARK7, PARP1, PARP12, PARP16, PARPBP, PARVB, PASK, PATL2, PATZ1, PCBD2, PCBP2, PCDHGC3, PCGF5, PCID2, PCLAF, PCNP,
PCNX1, PCSK7, PCYT1A, PDCD1, PDCD1LG2, PDCD4, PDCD6, PDCL3, PDE4A, PDE4D, PDE5A, PDE6D, PDE8A, PDGFA, PDIA4, PDIK1L, PDLIM1, PDS5A, PDS5B, PDZPH1P, PEA15, PEAK1, PEBP4, PELO, PER1,
PEX12, PEX13, PEX14, PEX2, PEX3, PFAS, PFDN1, PFKFB3, PFKFB3-AS1, PFKFB4, PFN1, PGAP1, PGGT1B, PGK1, PGM1, PGS1, PHACTR1, PHB1, PHB2, PHC3, PHF12, PHF14, PHF19, PHF24, PHKG1,
PHLDA1, PHLDB2, PIAS1, PICALM, PIGB, PIGBOS1, PIGC, PIGG, PIGL, PIGO, PIGO-AS1, PIGT, PIGU, PIGV, PIGX, PIH1D2, PIK3AP1, PIK3C3, PIK3CA, PIK3CA-DT, PIK3CD-AS1, PIK3CG, PIK3R1, PIM1, PIM3,
PIP4K2A, PIPOX, PITPNA-AS1, PITPNM1, PKIA, PKM, PKN1, PKN2, PKP2, PLA2G12A, PLA2G4C, PLAGL2, PLCG1, PLCL1, PLD3, PLEC, PLEK, PLEKHA2, PLEKHA4, PLEKHB2, PLEKHG1, PLEKHG4, PLEKHJ1, PLEKHM3, PLK3,
PLPP3, PLPP6, PLXNC1, PMAIP1, PMCH, PMPCA, PMPCB, PNOC, PNRC1, PNRC2, POFUT1, POFUT3, POGLUT3, POLA2, POLD1, POLDIP2, POLDIP3, POLE, POLE3, POLI, POLK, POLQ, POLR2B, POLR2C, POLR2M,
POLR3B, POLR3E, POMP, POR, POU2F2, PPA2, PPEF1, PPFIBP2, PPIG, PPIL3, PPIP5K2, PPM1F, PPP1CA, PPP1R12B, PPP1R15A, PPP1R16B, PPP1R18, PPP1R21, PPP1R3A, PPP1R3B, PPP2R3B, PPP2R5B, PPP3R1, PPP4R1, PPP4R3B,
PPP4R3B-DT, PPP5D1P, PPP6C, PPP6R1, PPRC1, PRCC, PRDX1, PRECSIT, PRELID3A, PREX1, PRH1, PRH1-PRR4, PRICKLE1, PRICKLE2-AS3, PRIM2, PRKAB1, PRKAB2, PRKAG2, PRKCE, PRKCH, PRKRIP1, PRMT5, PRMT5-DT, PRMT6, PROSER3,
PRPF31, PRPF38A, PRPF4, PRPF40A, PRR14L, PRR4, PRRC2B, PRRC2C, PRRG2, PRRT2, PRRX1, PRSS27, PSAP, PSCA, PSMA1, PSMA6, PSMB3, PSMB7, PSMC2, PSMD1, PSMD11, PSMD6, PSMF1, PSMG3, PSMG3-AS1,
PSTK, PTCD1, PTCD3, PTCH1, PTDSS1, PTEN, PTGR3, PTH2, PTK2, PTK6, PTP4A2, PTPA, PTPN18, PTPN2, PTPN22, PTPN6, PTPRC, PTPRH, PTPRO, PTTG1, PUM1, PURB, PVT1, PXK, PXMP2,
PXN-AS1, PXT1, PXYLP1, PYCR1, PYGB, QPCT, R3HCC1, R3HDM4, RAB11FIP1, RAB18, RAB22A, RAB27A, RAB2B, RAB30, RAB31, RAB4B, RAB7A, RABEP2, RABGAP1L, RABGAP1L-AS1, RABGGTA, RAC1, RAC3, RAD23A, RAD23B,
RAD51AP2, RAD51B, RAD51C, RAD54B, RAD9A, RAG1, RAI1, RALA, RALY, RANBP6, RANBP9, RAPGEF1, RAPGEF6, RARA, RASAL2, RASAL2-AS1, RASD1, RASGRP1, RASGRP2, RASGRP3, RASIP1, RASSF8, RBBP6, RBFOX2, RBKS,
RBM15B, RBM17, RBM22, RBM25, RBM27, RBM27-POU4F3, RBM28, RBM33, RBM4, RBM47, RBM8A, RBMS1, RBMS3, RBMS3-AS2, RBPMS, RBSN, RCAN1, RCBTB2, RCC1, RCC2, RCOR1, RCSD1, RDM1, RDUR, REEP5,
REL, RELA, RELCH, REPS1, RERE, RESF1, RETSAT, REV3L, RFC3, RFESD, RFFL, RFTN1, RFXANK, RGCC, RGL2, RGS1, RGS14, RGS20, RGS3, RGS5, RHBDF2, RHBDL3, RHEB, RHEX, RHOA,
RHOB, RHOBTB1, RHOBTB3, RHOF, RHOH, RIC8A, RIF1, RIGI, RIIAD1, RILP, RILPL2, RIMS2, RIN3, RING1, RINL, RINT1, RIPOR1, RIPOR2, RMDN2, RMDN3, RMI2, RMND1, RMND5B, RMP24, RN7SKP122,
RN7SKP127, RN7SKP175, RN7SKP192, RN7SKP64, RN7SKP9, RN7SL172P, RN7SL3, RN7SL33P, RN7SL357P, RN7SL38P, RN7SL531P, RN7SL592P, RN7SL692P, RN7SL760P, RN7SL774P, RNA5SP152, RNA5SP158, RNA5SP168, RNA5SP241, RNA5SP456, RNA5SP493, RNA5SP531, RNASE11, RNASE6, RNASEH1,
RND3, RNF103, RNF103-CHMP3, RNF114, RNF123, RNF139, RNF139-DT, RNF14, RNF166, RNF168, RNF19A, RNF214, RNF44, RNF7, RNMT, RNPEPL1, RNU1-19P, RNU1-21P, RNU1-77P, RNU1-78P, RNU11, RNU2-17P, RNU2-34P, RNU2-63P, RNU4-2,
RNU4-38P, RNU4-70P, RNU4-75P, RNU4-9P, RNU4ATAC, RNU5A-1, RNU5A-8P, RNU5B-4P, RNU5D-1, RNU5E-1, RNU5E-4P, RNU5F-1, RNU6-1, RNU6-107P, RNU6-112P, RNU6-1158P, RNU6-1228P, RNU6-1262P, RNU6-1291P, RNU6-1301P, RNU6-163P, RNU6-169P, RNU6-188P, RNU6-230P, RNU6-351P,
RNU6-354P, RNU6-369P, RNU6-394P, RNU6-409P, RNU6-610P, RNU6-710P, RNU6-730P, RNU6-742P, RNU6-797P, RNU6-9, RNU6-927P, RNU6-946P, RNU6-951P, RNU6ATAC2P, RNU7-1, RNU7-27P, RNU7-30P, RNU7-60P, RNU7-90P, RNVU1-14, RNVU1-19, RNVU1-21, RNVU1-26, RNVU1-27, RNVU1-28,
RNVU1-4, RNVU1-6, RNY4P16, RO60, RP9, RP9P, RPA3, RPAIN, RPAP3, RPGR, RPGRIP1, RPGRIP1L, RPL11, RPL12, RPL15, RPL17P43, RPL21P18, RPL23AP6, RPL24, RPL27, RPL27A, RPL30P12, RPL31P29, RPL32P23, RPL34,
RPL34-DT, RPL34P22, RPL36P10, RPL37A, RPL37A-DT, RPL38, RPL39L, RPL41, RPL6, RPL6P12, RPL7A, RPL7AP5, RPL7AP60, RPL7AP74, RPL7P50, RPL8, RPLP0, RPLP1, RPN2, RPP14, RPS12, RPS15, RPS15A, RPS15AP16, RPS15AP29,
RPS2, RPS20, RPS23, RPS26P59, RPS27, RPS27L, RPS28, RPS3A, RPS3AP18, RPS3AP46, RPS4X, RPS6, RPS6KB2, RPS7, RPS7P14, RPS9, RPTOR, RRAGA, RRAGB, RRAGC, RRM2B, RRP12, RRP1B, RRP8, RRS1,
RRS1-DT, RSAD1, RSF1, RSPO2, RTCB, RTEL1, RTEL1-TNFRSF6B, RTF2, RTN4, RUBCN, RUBCNL, RUVBL1, RYK, RYR2, RYR3, S100A10, S100A2, S100A7A, S100PBP, SAE1, SALL4, SAMD11, SAMD3, SAMD4A, SAMD4B,
SAMMSON, SAP18P1, SARAF, SASH1, SASS6, SAT1, SAT1-DT, SAXO1, SBDSP1, SBF2, SBF2-AS1, SBNO1, SCAANT1, SCAF11, SCAF8, SCAI, SCAMP1, SCAMP1-AS1, SCAMP4, SCAND1, SCAND3, SCAND3-AS1, SCAP, SCAPER, SCARB2,
SCHIP1, SCMH1, SCN8A, SCRG1, SCRIB, SCYL2P1, SCYL3, SDCCAG8, SDE2, SDHAF3, SDK1, SDK2, SDS, SEC13, SEC14L1, SEC22C, SEC23A, SECISBP2, SECISBP2L, SELENOH, SELENOW, SELPLG, SEMA3E, SEMA4B, SEMA4C,
SEMA4D, SEMA6A, SEPHS1, SEPTIN11, SEPTIN2, SEPTIN5, SEPTIN7P13, SEPTIN9, SEPTIN9-DT, SERF2, SERPINB7, SERPINB9, SETBP1, SF1, SF3A1, SF3A2, SF3A3, SF3B2, SF3B3, SFSWAP, SFXN1, SGCA, SGMS1, SGO2, SGPL1,
SGPP1, SGPP2, SGSM2, SH2B1, SH2B3, SH2D3C, SH3BGR, SH3BP1, SH3BP2, SH3BP4, SH3D19, SH3GL1, SH3KBP1, SH3TC2-DT, SHARPIN, SHC1, SHC4, SHF, SHISA5, SHLD1, SHOC1, SHPRH, SIAE, SIAH1, SIK2,
SIL1, SIPA1, SIPA1L1, SIPA1L3, SIRPG, SIRT6, SKIC2, SKIL, SLA, SLAIN1, SLAMF7, SLC12A8, SLC15A3, SLC15A4, SLC16A13, SLC16A3, SLC16A6, SLC17A5, SLC1A1, SLC1A4, SLC20A2, SLC22A23, SLC24A1, SLC25A15, SLC25A16,
SLC25A19, SLC25A21, SLC25A32, SLC25A4, SLC25A45, SLC25A46, SLC27A2, SLC27A5, SLC2A1, SLC2A13, SLC2A4, SLC2A5, SLC30A5, SLC30A6, SLC30A6-DT, SLC30A9, SLC31A2, SLC33A1, SLC35A3, SLC35B1, SLC35C1, SLC35F2, SLC35F5, SLC35H1, SLC37A4,
SLC38A2, SLC38A2-AS1, SLC38A4-AS1, SLC39A1, SLC39A12-AS1, SLC39A13, SLC39A14, SLC39A3, SLC39A8, SLC3A2, SLC41A1, SLC44A3, SLC4A1AP, SLC4A4, SLC60A2, SLC60A2-DT, SLC67A1, SLC7A11, SLC7A6, SLC7A7, SLC9A1, SLC9A6, SLC9A8, SLC9B1, SLMAP,
SLTM, SLU7, SLX4IP, SLX9, SMAD3, SMAGP, SMARCA2, SMARCC2, SMARCD1, SMARCD2, SMARCD3, SMCO1, SMCO4, SMG1, SMG5, SMG6, SMG8, SMIM14, SMIM14-DT, SMIM19, SMIM2-AS1, SMIM29, SMIM36, SMNP, SMURF2,
SNAP23, SNAP25, SNAP25-AS1, SNAPC5, SNF8, SNHG1, SNHG11, SNHG12, SNHG17, SNHG26, SNHG3, SNHG31, SNHG32, SNHG5, SNHG7, SNORA16A, SNORA78, SNORD118, SNORD25, SNORD26, SNORD27, SNORD3J, SNORD52, SNORD54, SNRNP35,
SNRPA1, SNRPA1-DT, SNRPB, SNRPC, SNRPE, SNTB2, SNX1, SNX11, SNX14, SNX17, SNX18, SNX19, SNX8, SOCS2, SOD1, SOD2, SOD3, SORBS2-AS1, SORL1, SOX2-OT, SOX6, SP100, SP110, SP140, SP2,
SP7, SP9, SPA17, SPAG1, SPAG5, SPATA13, SPATA2, SPATA4, SPC25, SPCS1, SPECC1, SPHK1, SPIB, SPINK4, SPINT2, SPNS1, SPOCD1, SPRED1, SPRED2, SPRY2, SPTAN1, SPTB, SPTLC1, SQSTM1, SRBD1,
SRCAP, SRD5A3, SREK1IP1, SRF, SRFBP1, SRGN, SRP54, SRRM1, SRRM3, SRRT, SRSF11, SRSF7, SSBP1, SSBP2, SSBP4, SSPN-AS1, SSR3, SSTR2, ST13, ST3GAL1, ST3GAL5, ST3GAL6, ST6GAL1, ST6GALNAC6, ST7-OT4,
STAG2, STAG3L4, STAG3L5P, STAR, STARD10, STAT1, STAT3, STAT4, STAU2, STIM2, STING1, STK10, STK17A, STK17B, STK24, STK33, STK38L, STK4, STKLD1, STMN3, STRA6, STRADA, STRADB, STRIP1, STRN,
STT3B, STUM, STX10, STX11, STX16, STX16-NPEPL1, STX18, STX18-AS1, STX3, STX4, STX6, STYK1, STYXL1, SUB1, SUGCT, SUMO2, SUN1, SUPT4H1, SUPT5H, SUPT7L, SURF4, SWAP70, SWSAP1, SYMPK, SYNCRIP,
SYNE2, SYNPO, SYNPO2L, SYNRG, SYT17, SYT9-AS1, SYTL2, SYTL3, SYVN1, TAB1, TAB3, TACC1, TACC2, TACC3, TACO1, TACSTD2, TAF12, TAF15, TAF1A, TAF1A-AS1, TAF1C, TAF1D, TAF3, TAF5, TAFA2,
TANC1, TANC2, TANK, TAOK2, TAOK3, TAP2, TAPBPL, TARS2, TAS1R1, TAS2R13, TBC1D1, TBC1D13, TBC1D19, TBC1D2B, TBC1D4, TBCK, TBILA, TBL1X, TBL1XR1, TBL2, TBL3, TBPL1, TCEA1, TCEANC, TCF12,
TCF3, TCF7, TCTA, TCTN1, TCTN3, TDP2, TDRD7, TEAD1, TECPR2, TEFM, TENM3, TENT4B, TERF2, TESPA1, TET3, TEX14, TEX2, TEX22, TEX38, TEX41, TFAP4, TFB2M, TFEB, TFIP11, TFIP11-DT,
TFPT, TFRC, TG, TGFB1, TGILR, TH2LCRR, THADA, THAP1, THAP9, THBS2, THEMIS2, THNSL2, THOC5, THUMPD1, TIA1, TICAM2, TIFA, TIGD1, TIGD4, TIGD6, TIGIT, TIMM17A, TIMM29, TIPARP, TIPIN,
TK2, TLCD1, TLCD3B, TLDC2, TLE3, TLE4, TLN1, TLN2, TLR1, TLR10, TLR5, TLR6, TM2D3, TM4SF4, TM7SF3, TM9SF2, TMA16, TMA7B, TMBIM1, TMBIM6, TMC1, TMED1, TMED5, TMED7, TMED7-TICAM2,
TMEM101, TMEM108, TMEM116, TMEM117, TMEM127, TMEM129, TMEM131L, TMEM134, TMEM140, TMEM147, TMEM147-AS1, TMEM14B, TMEM156, TMEM164, TMEM167B, TMEM18, TMEM200A, TMEM208, TMEM209, TMEM217, TMEM229B, TMEM232, TMEM242, TMEM243, TMEM245,
TMEM259, TMEM266-AS1, TMEM277P, TMEM41A, TMEM79, TMEM82, TMEM87A, TMEM91, TMOD1, TMT1A, TNC, TNFAIP3, TNFAIP8, TNFRSF13C, TNFRSF17, TNFSF14, TNFSF4, TNFSF9, TNIP2, TNKS, TNPO1, TNPO2, TNRC6A, TNRC6B, TNS3,
TOB1, TOB1-AS1, TOB2, TOMM22, TOMM40, TOMM40L, TOMM5, TOMM6, TOP3B, TOP6BL, TOPBP1, TOR1A, TOR1AIP1, TOR4A, TOX4, TP53, TP63, TPD52, TPD52L2, TPK1, TPM4, TPR, TPT1, TRA2B, TRAC,
TRAF3, TRAF4, TRAF6, TRAJ10, TRAJ11, TRAJ12, TRAJ35, TRAJ47, TRAJ48, TRAJ49, TRAJ7, TRAK2, TRAM1, TRAPPC10, TRAPPC2, TRAPPC5, TRAPPC9, TRIAP1, TRIB1, TRIB2, TRIM11, TRIM13, TRIM2, TRIM33, TRIM37,
TRIM38, TRIM40, TRIM41, TRIM69, TRIP10, TRIP4, TRMT1, TRMT13, TRMT44, TRMT61B, TRNAU1AP, TRPM8, TRPV3, TRUB2, TSC1, TSC22D1, TSC22D2, TSC22D3, TSEN15, TSFM, TSG101, TSGA10, TSLIG3B, TSLP, TSN,
TSPAN10, TSR1, TSR3, TTC12, TTC12-DT, TTC27, TTC3, TTC31, TTC33, TTC39A, TTC4, TTC41P, TTC7B, TTC8, TTLL11, TTLL11-IT1, TUBA1B, TUBA4A, TUBA8, TUBAP14, TUBB4B, TUBGCP3, TUBGCP6, TUFM, TUT1,
TVP23A, TVP23B, TXLNB, TXNDC11, TXNDC12, TXNDC15, TXNDC17, TXNDC9, TXNRD1, TXNRD1-AS1, TYW3, U2AF2, U2SURP, U2SURP-AS1, U47924.2, UACA, UBA1, UBA2, UBA52, UBA6, UBA6-DT, UBAC1, UBAC2, UBALD2, UBC,
UBE2D3, UBE2E1, UBE2F, UBE2F-SCLY, UBE2J2, UBE2Q1, UBE2V1P7, UBFD1, UBIAD1, UBQLN1-AS1, UBQLN4, UBR5, UBTF, UBXN2A, UBXN6, UGGT1, UHRF2, ULK3, ULK4, UMODL1, UMPS, UNC13B, UNC50, UNC5C, UPF2,
UQCC3, UQCC6, USP11, USP12, USP15, USP16, USP2, USP3, USP30, USP39, USP4, USP47, USP48, USP53, USPL1, UTP14A, UTP18, UTP23, UTP25, UTP3, UTP6, UTRN, UTS2B, VAMP1, VAMP4,
VARS1, VARS2, VASP, VAV3, VAV3-AS1, VCAM1, VCF2, VDR, VEGFA, VGLL4, VIM, VLDLR, VLDLR-AS1, VMA12, VMP1, VOPP1, VPS13C, VPS25, VPS26C, VPS28, VPS33A, VPS33B, VPS33B-DT, VPS35L, VPS36,
VPS37D, VPS51, VPS72, VPS9D1, VRTN, VSTM2L, VTI1A, VTRNA1-1, VTRNA1-2, VTRNA1-3, VWA7, VWA8, VWA8-AS1, VXN, WASHC2A, WASHC2C, WASHC2FP, WASHC5, WASL, WASL-DT, WBP2, WDFY1, WDFY4, WDPCP, WDR1,
WDR11, WDR11-DT, WDR24, WDR25, WDR31, WDR36, WDR44, WDR47, WDR48, WDR55, WDR7, WDR70, WDR87, WDR89, WEE1, WEE2-AS1, WHR1, WIPF1, WIZ, WNT1, WRAP53, WTAP, WWC3, WWTR1, XDH,
XIRP1, XIRP2, XPC, XPNPEP1, XPNPEP3, XPO4, XPO6, XRCC5, XRN1, XTBD1, XXYLT1, XXYLT1-AS1, XYLT1, YARS1, YBX1, YIPF1, YIPF2, YJU2B, YLPM1, YWHAH, YY1AP1, Y_RNA, Z82244.2, Z98749.1, Z99774.1,
Z99943.1, ZBBX, ZBED5, ZBED5-AS1, ZBED6, ZBTB10, ZBTB2, ZBTB26, ZBTB35, ZBTB4, ZBTB40, ZBTB43, ZC3H10, ZC3H11A, ZC3H12A, ZC3H12C, ZC3H12D, ZC3H13, ZC3H18, ZC3H3, ZC3H4, ZC3H6, ZC3H7A, ZC3HC1, ZCCHC2,
ZCCHC7, ZCCHC8, ZCCHC9, ZDHHC6, ZEB1, ZEB1-AS1, ZEB2, ZEB2-AS1, ZER1, ZFAND5, ZFAND6, ZFHX4-AS1, ZFP36L1, ZFPL1, ZFX, ZFX-AS1, ZFYVE26, ZGPAT, ZKSCAN4, ZKSCAN5, ZMIZ1, ZNF106, ZNF140, ZNF143, ZNF143-AS1,
ZNF148, ZNF165, ZNF169, ZNF184, ZNF185, ZNF189, ZNF217, ZNF23, ZNF236-DT, ZNF24, ZNF268, ZNF271P, ZNF276, ZNF280D, ZNF316, ZNF326, ZNF329, ZNF331, ZNF333, ZNF335, ZNF337, ZNF350, ZNF37A, ZNF385B, ZNF391,
ZNF394, ZNF397, ZNF398, ZNF436, ZNF436-AS1, ZNF451, ZNF490, ZNF503-AS1, ZNF513, ZNF517, ZNF529, ZNF532, ZNF569, ZNF570, ZNF580, ZNF581, ZNF594, ZNF594-DT, ZNF598, ZNF605, ZNF608, ZNF609, ZNF627, ZNF653, ZNF671,
ZNF721, ZNF746, ZNF76, ZNF764, ZNF767P, ZNF768, ZNF770, ZNF785, ZNF786, ZNF787, ZNF790, ZNF8, ZNF8-ERVK3-1, ZNF827, ZNF839, ZNF85, ZNHIT2, ZNRF1, ZPBP, ZPBP2, ZRANB2, ZSCAN12, ZSCAN16-AS1, ZSCAN20, ZSCAN21,
ZSCAN25, ZSCAN30, ZSCAN31, ZSWIM5, ZSWIM6, ZSWIM8, ZUP1, ZYG11A, ZZEF1
